Organism: Mus musculus
Source: Mouse Genome Informatics, Mammalian Phenotype annotations of single-gene genotypes

Genes whose perturbation gives this phenotype (3):
- Hhipl1 (hedgehog interacting protein-like 1): Hhipl1<tm1a(KOMP)Wtsi>/Hhipl1<tm1a(KOMP)Wtsi> PMID:31163988
- Ager (advanced glycosylation end product-specific receptor): Ager<tm1.1Arnd>/Ager<tm1.1Arnd> PMID:12671045
- Cx3cr1 (C-X3-C motif chemokine receptor 1): Cx3cr1<tm1Litt>/Cx3cr1<tm1Litt> PMID:16809547

Phenotype: decreased vascular smooth muscle cell proliferation
decrease in the expansion rate of any vascular smooth muscle cell population by cell division
Identifier: MP:0031509
Synonyms: decreased VSMC proliferation; reduced vascular smooth muscle cell proliferation; reduced VSMC proliferation
Parent terms: is a decreased cell proliferation; is a abnormal vascular smooth muscle cell proliferation
